# motile cilium assembly (GO:0044458)

Organism: Danio rerio
Source: FishEnrichr library GO Biological Process 2018
Set type: genes annotated to a Gene Ontology biological process

Genes (12):
ahi1, cfap298, dnaaf11, dnaaf3, llgl2, LOC101885127, lrrc61, rsph9, ruvbl2, si:cabz01080295, si:ch211-163l21, zmynd10
